PMC6547541-13059 2019 1713 MOESM2 ESM.xlsx-PageRank UP-Unnamed 42
Homo sapiens, Enrichr library Rummagene signatures

Study: PMC6547541
Set type: gene sets mined from supplementary tables of open-access papers
Resource: https://rummagene.com/

Labelled up (29):
PHF1, TCF21, PTGIS, LGALS9B, RORB, PSMB5, MEIS3, MLXIPL, LGALS9, TXK, PRKD1, PSME1, PSMC2, TAF9, TEAD3, VWC2L, TRIM6, TWIST1, TCF7, RGMA, RPS6KA5, TLR4, USP2, MEIS3P2, LGALS9C,
YBX1, SRY, TXN, MEIS3P1
